Organism: Homo sapiens
Source: miEAA, miRTarBase mature

microRNAs (63):
hsa-miR-451b hsa-miR-1283 hsa-miR-5089-5p hsa-miR-520d-3p hsa-miR-6721-5p hsa-miR-342-3p hsa-miR-1228-3p hsa-miR-5589-5p hsa-miR-5787 hsa-miR-4696 hsa-miR-20b-3p hsa-miR-302b-3p hsa-miR-146a-3p hsa-miR-4731-5p hsa-miR-4684-5p hsa-miR-485-5p hsa-miR-6506-5p hsa-miR-20a-5p hsa-miR-372-3p hsa-miR-4722-5p hsa-miR-302a-3p hsa-miR-106a-5p hsa-miR-3675-3p hsa-miR-519d-3p hsa-miR-6771-5p
hsa-miR-4505 hsa-miR-373-3p hsa-miR-4768-3p hsa-miR-98-5p hsa-miR-6500-3p hsa-miR-17-5p hsa-miR-542-3p hsa-miR-3614-5p hsa-miR-5588-3p hsa-miR-520e-3p hsa-miR-302d-3p hsa-miR-6884-5p hsa-miR-512-3p hsa-miR-302c-3p hsa-miR-6504-3p hsa-miR-2114-5p hsa-miR-6807-5p hsa-miR-526b-3p hsa-miR-7151-3p hsa-miR-6746-5p hsa-miR-20b-5p hsa-miR-34b-3p hsa-miR-486-3p hsa-miR-619-5p hsa-miR-5690
hsa-miR-4267 hsa-miR-4438 hsa-miR-7977 hsa-miR-302e hsa-miR-4766-5p hsa-miR-425-3p hsa-miR-520b-3p hsa-miR-520c-3p hsa-miR-4432 hsa-miR-93-5p hsa-miR-6501-3p hsa-miR-520a-3p hsa-miR-106b-5p

microRNA set: WDR73
